Organism: Homo sapiens
Source: LncTarD

Negatively regulated targets (1):
- MT1DP (metallothionein 1D, pseudogene): Liver cancer, transcriptional regulation, tumorigenesis(+); PMID 25261601

Regulator (lncRNA or gene): RUNX1 (RUNX family transcription factor 1)
